Organism: Homo sapiens
Source: Harmonizome dataset GO Biological Process Annotations 2023
Set type: biological process
Association: gene-biological process associations from curated gene annotations
Measurement: association by literature curation

Genes (8):
ABCD4, CUBN, MMADHC, MMAA, MMACHC, MMAB, ABCD1, MTR

Set: cobalamin metabolic process
The chemical reactions and pathways involving cobalamin (vitamin B12), a water-soluble vitamin characterized by possession of a corrin nucleus containing a cobalt atom. (Gene Ontology, GO_0009235)
Link: http://amigo.geneontology.org/amigo/term/GO_0009235
